Endothelial cell, Pancreatic islet
Mus musculus, CellMarker 2.0

Cell Ontology: CL:0000115
Papers: Purification of pancreatic endocrine subsets reveals increased iron metabolism in beta cells. Molecular metabolism 2020 (PMID 32763423) | Vertical sleeve gastrectomy triggers fast β-cell recovery upon overt diabetes. Molecular metabolism 2021 (PMID 34500108)
Tissue: Pancreatic islet
Condition: normal

Marker genes (2):
- Pecam1 (platelet/endothelial cell adhesion molecule 1): experiment (PMID 32763423)
- Plvap (plasmalemma vesicle associated protein): experiment (PMID 34500108)
